# bile duct specific

Organism: Homo sapiens
Source: miEAA, isomiRdb Tissue specific mature

microRNAs (6):
hsa-miR-30a-3p, hsa-miR-1269b, hsa-miR-599, hsa-miR-5681b, hsa-miR-1269a, hsa-miR-99b-5p
